Set: Mycobacterium Chelonae
Species: Homo sapiens
Database: Enrichr library Rare Diseases AutoRIF Gene Lists
Set type: genes associated with a disease
Resource: https://amp.pharm.mssm.edu/geneshot/

Genes (89):
- CFTR (CF transmembrane conductance regulator)
- RCC1 (regulator of chromosome condensation 1)
- RPSA (ribosomal protein SA)
- TOP2A (DNA topoisomerase II alpha)
- CCS (copper chaperone for superoxide dismutase)
- STS (steroid sulfatase)
- FOXP3 (forkhead box P3)
- IL18 (interleukin 18)
- TLR6 (toll like receptor 6)
- KIT (KIT proto-oncogene, receptor tyrosine kinase)
- MCC (MCC regulator of Wnt signaling pathway)
- ARC (activity regulated cytoskeleton associated protein)
- C6 (complement C6)
- CAVIN4 (caveolae associated protein 4)
- CHIA (chitinase acidic)
- KL (klotho)
- DAO (D-amino acid oxidase)
- KY (kyphoscoliosis peptidase)
- CD4 (CD4 molecule)
- CYCS (cytochrome c, somatic)
- ICAM3 (intercellular adhesion molecule 3)
- CD40 (CD40 molecule)
- CCL5 (C-C motif chemokine ligand 5)
- TANK (TRAF family member associated NFKB activator)
- IDS (iduronate 2-sulfatase)
- LIPA (lipase A, lysosomal acid type)
- F2 (coagulation factor II, thrombin)
- REN (renin)
- C2 (complement C2)
- RAG2 (recombination activating 2)
- MAL (mal, T cell differentiation protein (MAL blood group))
- GAL (galanin and GMAP prepropeptide)
- IFNGR1 (interferon gamma receptor 1)
- CD209 (CD209 molecule)
- TNF (tumor necrosis factor)
- NODAL (nodal growth differentiation factor)
- INHA (inhibin subunit alpha)
- MYD88 (MYD88 innate immune signal transduction adaptor)
- POLE (DNA polymerase epsilon, catalytic subunit)
- NTM (neurotrimin)
- BCR (BCR activator of RhoGEF and GTPase)
- CD14 (CD14 molecule)
- SRI (sorcin)
- PALM (paralemmin)
- IFNGR2 (interferon gamma receptor 2)
- ATF2 (activating transcription factor 2)
- CSF3R (colony stimulating factor 3 receptor)
- BID (BH3 interacting domain death agonist)
- ABR (ABR activator of RhoGEF and GTPase)
- PNP (purine nucleoside phosphorylase)
- ANG (angiogenin)
- MOK (MOK protein kinase)
- IL12RB1 (interleukin 12 receptor subunit beta 1)
- EMB (embigin)
- CAPS (calcyphosine)
- DST (dystonin)
- MBP (myelin basic protein)
- ATF1 (activating transcription factor 1)
- HP (haptoglobin)
- IL10 (interleukin 10)
- TLR2 (toll like receptor 2)
- BAD (BCL2 associated agonist of cell death)
- CFP (complement factor properdin)
- SCT (secretin)
- CIC (capicua transcriptional repressor)
- VEGFA (vascular endothelial growth factor A)
- MYC (MYC proto-oncogene, bHLH transcription factor)
- LEPR (leptin receptor)
- TAT (tyrosine aminotransferase)
- INS (insulin)
- TST (thiosulfate sulfurtransferase)
- CD86 (CD86 molecule)
- CYBB (cytochrome b-245 beta chain)
- C3 (complement C3)
- TLR4 (toll like receptor 4)
- NFKB1 (nuclear factor kappa B subunit 1)
- MARCO (macrophage receptor with collagenous structure)
- FAS (Fas cell surface death receptor)
- C5 (complement C5)
- STAT1 (signal transducer and activator of transcription 1)
- ATM (ATM serine/threonine kinase)
- IRF8 (interferon regulatory factor 8)
- RHO (rhodopsin)
- CPM (carboxypeptidase M)
- CRP (C-reactive protein)
- P2RX7 (purinergic receptor P2X 7)
- SELL (selectin L)
- FEV (FEV transcription factor, ETS family member)
- CCL2 (C-C motif chemokine ligand 2)
